Organism: Homo sapiens
Source: Probes & Drugs

Targets (4):
- MAP2K2 (mitogen-activated protein kinase kinase 2): inhibitor; biochemical pActivity 8.68; cellular pActivity 6.9; drug target
- ABCB1 (ATP binding cassette subfamily B member 1): cellular pActivity 6.61
- MAP2K1 (mitogen-activated protein kinase kinase 1): inhibitor; biochemical pActivity 8.68; cellular pActivity 6.9; drug target
- BRAF (B-Raf proto-oncogene, serine/threonine kinase): inhibitor

Compound: TRAMETINIB
